lateral transverse muscle cell
Drosophila melanogaster, FlyBase phenotype annotations (phenotypic class, or the anatomical structure affected)

Any muscle cell (FBbt:00005074) that is part of some lateral transverse muscle (FBbt:00058305).

Identifier: FBbt:00000472
Parent terms: is a transverse muscle cell; is a larval external muscle cell; part of lateral transverse muscle
Child terms with annotated genes: segment border muscle cell (20); mesothoracic lateral transverse muscle cell (2); metathoracic lateral transverse muscle cell (2); A1-7 lateral transverse muscle cell (18); muscle cell of lateral transverse muscle 1 (6); muscle cell of lateral transverse muscle 2 (6); muscle cell of lateral transverse muscle 3 (7); muscle cell of lateral transverse muscle 4 (6)

Genes whose perturbation gives this phenotype (20):
- l(2)efl (lethal (2) essential for life): l(2)efl<HR> (embryonic stage 15) PMID:34162956; l(2)efl<HR> (decreased number, embryonic stage 15) PMID:34162956
- Khc (Kinesin heavy chain): Khc<4> PMID:22425998; Khc<8> PMID:22425998
- Sdc (Syndecan): Sdc<23> PMID:16254604
- drl (derailed): drl<Red2> (embryonic stage 16) PMID:22403643; drl<Red2> (third instar larval stage) PMID:22403643
- WASp (WASp): WASp<1> (late embryonic stage) PMID:26675239
- ed (echinoid): ed<slH8> PMID:16858411; ed<1X5> PMID:16858411
- ens (ensconsin): ens<swo> PMID:22425998
- dnt (doughnut on 2): dnt<42.3> (embryonic stage 16) PMID:22403643
- ap (apterous): ap<UGO35> (embryonic stage 16) PMID:34162956; ap<UGO35> (embryonic stage 16, increased number) PMID:34162956; ap<UGO35> (decreased number, embryonic stage 16) PMID:34162956
- Whamy (WHAMM and JMY related): Whamy<Δ109> (late embryonic stage) PMID:26675239
- htl (heartless): htl<80> (embryonic stage) PMID:9187139
- Gel (Gelsolin): Gel<9.3> (embryonic stage 15, increased number) PMID:34162956; Gel<9.3> (embryonic stage 15) PMID:34162956
- Pak (p21-activated kinase): Pak<20> (germline clone) PMID:18996366
- Git (G protein-coupled receptor kinase interacting ArfGAP): Git<ex21C> PMID:18996366
- mas (masquerade): mas<x124> PMID:7851790; mas<xs76> PMID:7851790
- foi (fear-of-intimacy): foi<B1-089> PMID:15464587
- Wnt5 (Wnt oncogene analog 5): Wnt5<400> (embryonic stage 16) PMID:22403643; Wnt5<400> (third instar larval stage) PMID:22403643
- esg (escargot): esg<L2> PMID:16254604
- Sin3A (Sin3A): Sin3A<08269> PMID:25088419
- lms (lateral muscles scarcer): lms<S95> (embryonic stage 16) PMID:34162956

Further genes annotated to more specific terms (30):
- aop (anterior open)
- Dr (Drop)
- Poxm (Pox meso)
- Amph (Amphiphysin)
- insc (inscuteable)
- slou (slouch)
- Delta (delta)
- org-1 (optomotor-blind-related-gene-1)
- tin (tinman)
- if (inflated)
- ths (thisbe)
- hoip (hoi-polloi)
- mTor (mechanistic Target of rapamycin)
- mir-92b (mir-92b stem loop)
- bocks (bocksbeutel)
- cdm (cadmus)
- pon (partner of numb)
- rho (rhomboid)
- klar (klarsicht)
- N (Notch)
- Tig (Tiggrin)
- tub (tube)
- numb (numb)
- kon (kon-tiki)
- Ubx (Ultrabithorax)
- mys (myospheroid)
- pyr (pyramus)
- Six4 (Six4)
- mid (midline)
- Akt (Akt kinase)
